pal-1
Caenorhabditis elegans, WormEnrichr library PPI Hubs BioGRID 2018

Set type: interaction partners of the named gene

Genes (59):
erm-1, C34B2.4, nduv-2, cest-17, C29F9.5, cdk-1, mel-26, tap-1, mrpl-16, Y51H4A.8, tbg-1, let-756, vav-1, lin-45, F13E6.1, metl-5, pfd-2, snrp-40.1, jkk-1, klp-6, pas-4, mat-3, paa-1, hmg-4, gst-11,
ndc-80, air-1, elpc-4, zyg-1, ccf-1, apc-2, pik-1, gna-1, vab-3, dlc-1, sma-3, rnh-1.3, aap-1, rars-1, tor-2, sta-1, F44B9.9, pmk-1, sli-1, gakh-1, zyg-11, nhr-67, cmk-1, csn-4, mig-15,
akt-2, thoc-2, sek-1, gip-1, emb-30, F44E7.9, pch-2, him-10, his-35
